Organism: Homo sapiens
Source: KEA3, PIPs library
Content: binding partners predicted by PIPs

Interacting proteins (6):
- CTPS1 (CTP synthase 1)
- EPS8 (EGFR pathway substrate 8, signaling adaptor)
- GLRX3 (glutaredoxin 3)
- IMPDH2 (inosine monophosphate dehydrogenase 2)
- PSMD2 (proteasome 26S subunit ubiquitin receptor, non-ATPase 2)
- XPO1 (exportin 1)

Kinase: TP53RK (TP53 regulating kinase)
